tuberculosis; tuberculosis, pulmonary
Homo sapiens, Harmonizome dataset GAD Gene-Disease Associations

disease cluster belonging to disease group infection (Genetic Association Database)

Set type: disease
Association: gene-disease associations curated from genetic association studies
Measurement: genetic association by data aggregation from genome-wide association and other genetic association studies

Genes (15):
CCL2, IFNG, IFNGR1, IL10, IL1A, IL1B, IL1RN, MBL2, P2RX7, SLC11A1, SP110, TIRAP, TLR2, TNF, VDR
